Organism: Mus musculus
Source: Enrichr library MGI Mammalian Phenotype Level 4 2024
Set type: genes associated with a phenotype
Resource: http://www.informatics.jax.org/

Genes (33):
- Adrm1 (adhesion regulating molecule 1 26S proteasome ubiquitin receptor)
- Apc (APC, WNT signaling pathway regulator)
- Camk4 (calcium/calmodulin-dependent protein kinase IV)
- Ccs (copper chaperone for superoxide dismutase)
- Cdkn1b (cyclin dependent kinase inhibitor 1B)
- Ddx20 (DEAD box helicase 20)
- Dmc1 (DNA meiotic recombinase 1)
- Esr1 (estrogen receptor 1 (alpha))
- Faap20 (Fanconi anemia core complex associated protein 20)
- Fads2 (fatty acid desaturase 2)
- Fancd2 (Fanconi anemia, complementation group D2)
- Foxc1 (forkhead box C1)
- Foxl2 (forkhead box L2)
- Gja1 (gap junction protein, alpha 1)
- Hsf2 (heat shock factor 2)
- Il33 (interleukin 33)
- Inha (inhibin alpha)
- Irs2 (insulin receptor substrate 2)
- Lats1 (large tumor suppressor)
- Lfng (LFNG O-fucosylpeptide 3-beta-N-acetylglucosaminyltransferase)
- Atr (ataxia telangiectasia and Rad3 related)
- Msh5 (mutS homolog 5)
- Nlrp2 (NLR family, pyrin domain containing 2)
- Npc1 (NPC intracellular cholesterol transporter 1)
- Oas1b (2'-5' oligoadenylate synthetase 1B)
- Pabpc1l (poly(A) binding protein, cytoplasmic 1-like)
- Prop1 (paired like homeodomain factor 1)
- Spata22 (spermatogenesis associated 22)
- Sry (sex determining region of Chr Y)
- Tmco1 (transmembrane and coiled-coil domains 1)
- Vgf (VGF nerve growth factor inducible)
- Ythdc2 (YTH domain containing 2)
- Zglp1 (zinc finger, GATA-like protein 1)

Gene list: Abnormal Ovarian Follicle Morphology MP:0001131
